# fibrinolysis (GO:0042730)

Organism: Mus musculus
Source: miEAA, GO Annotations indirect mature

microRNAs (14):
- mmu-miR-1192
- mmu-miR-298-5p
- mmu-miR-329-3p
- mmu-miR-344d-3p
- mmu-miR-344e-3p
- mmu-miR-362-3p
- mmu-miR-410-3p
- mmu-miR-466f-3p
- mmu-miR-466i-3p
- mmu-miR-466m-3p
- mmu-miR-466o-3p
- mmu-miR-495-3p
- mmu-miR-543-3p
- mmu-miR-759
